# abnormal RNA structure

Organism: Schizosaccharomyces pombe
Source: PomBase single-locus phenotype annotations

A phenotype in which the structure of one or more RNA molecules differs from normal.

Genes whose perturbation gives this phenotype (2):
- pof8 (LARP7 family RNA-binding protein Pof8/Lar7): pof8delta (deletion, Other) PMID:33378677
- ter1 (ncRNA): ter1-A1060G (nucleotide_mutation, Not assayed or wild type, Other) PMID:24793650

Identifier: FYPO:0007394
Parent terms: is a abnormal phenotype
